Organism: Homo sapiens
Source: Probes & Drugs

Targets (8):
- ADRA1A (adrenoceptor alpha 1A): biochemical pActivity 5.62
- ADRA1B (adrenoceptor alpha 1B): biochemical pActivity 5.62
- ADRA1D (adrenoceptor alpha 1D): biochemical pActivity 5.62
- GRIN1 (glutamate ionotropic receptor NMDA type subunit 1): cellular pActivity 7.3
- GRIN2B (glutamate ionotropic receptor NMDA type subunit 2B): cellular pActivity 7.3
- KCNH2 (potassium voltage-gated channel subfamily H member 2): cellular pActivity 6.14
- SLC6A2 (solute carrier family 6 member 2): biochemical pActivity 6.3
- SLC6A3 (solute carrier family 6 member 3): biochemical pActivity 6.3

Compound: CAY10608
